Organism: Caenorhabditis elegans
Source: Gene Ontology annotations
Aspect: biological process
Evidence codes: IBA biological aspect of ancestor

Genes annotated directly (1):
- ced-9 (Apoptosis regulator ced-9): involved in, IBA

GO term: extrinsic apoptotic signaling pathway in absence of ligand
The series of molecular signals in which a signal is conveyed from the cell surface to trigger the apoptotic death of a cell. The pathway starts with withdrawal of a ligand from a cell surface receptor, and ends when the execution phase of apoptosis is triggered.
Identifier: GO:0097192
Synonyms: extrinsic apoptotic signalling pathway in absence of ligand
Parent terms: is a signal transduction in absence of ligand; is a extrinsic apoptotic signaling pathway
